Compound: dopamine
Organism: Homo sapiens
Source: DSigDB
Evidence: text mining of abstracts

Genes named with it (190):
- AATF: PMID 20019232, 23054072, 21097493, 24676701, 23773170, 21586846
- ABCA1: PMID 21844870, 20980608, 24819147, 23959949, 21688324, 23185493
- ACE: PMID 24615782, 24088053, 25071471, 23891037, 23063686, 24184050
- ACHE: PMID 22832793, 23307638, 22356570, 23992036, 23244418, 20414900
- ACIN1: PMID 21780642, 21460524, 23024370, 20029831, 20454461, 21334368
- ACP2: PMID 21818345, 21576465, 20160122, 20684667, 22117524, 24607587
- ADCY8 (adenylate cyclase 8): PMID 22106252, 22123966, 21389094, 22389261, 19799904, 21477663
- ADORA2B: PMID 20799992, 23600953, 23332182, 23332182, 23423476, 23700273
- ADRA1A: PMID 21371461, 20148031, 24084317, 20543951, 22783173, 23906987
- AGRP (agouti related neuropeptide): PMID 22837033, 21172367, 23569242, 21126591, 22729177, 23043891
- AGT: PMID 21673226, 22356889, 23971696, 23097467, 21633929, 21029011
- AKR1B1: PMID 22823474, 21940701, 20503420, 21271819, 19834749, 23811480
- ALB (albumin): PMID 21380425, 21475099, 23293970, 22577657, 21703263, 21062376
- ALDH1B1: PMID 24603339, 24262193, 21073636, 23267077, 20954713, 20477771
- AMPH: PMID 20933511, 21523346, 24448898, 20061340, 23222036, 23541618
- ANKK1: PMID 20855297, 21352928, 23613810, 22521396, 23947671, 23118020
- ARTN: PMID 24744393, 21712347, 24071770, 23045338, 23228025, 23029456
- ATP1B1 (ATPase Na+/K+ transporting subunit beta 1): PMID 24032518, 23393156, 23553674, 20116455, 22265874, 20130120
- ATP6V0A2: PMID 23312374, 20811714, 20811714, 21170735, 21170735, 21170735
- ATP8A2: PMID 22681532, 23823941, 24926788, 22202605, 20462969, 23109108
- AURKB: PMID 22641784, 21471388, 24760852, 23296775, 20164562, 21779236
- BBS9: PMID 22589167, 21814426, 19854602, 23196426, 23161806, 21899504
- BCL2: PMID 21818658, 20616492, 21688047, 21886559, 22178176, 22399814
- BDNF-AS: PMID 24270188, 20860702, 23872394, 23872394, 20164338, 21277174
- BORA: PMID 21088042, 21677652, 24525246, 23079899, 20111859, 22012474
- CA3: PMID 21764750, 22252986, 23911573, 22777829, 20169576, 22654744
- CACNA1S: PMID 20696315, 20712409, 25009264, 25009264, 22120178, 21228305
- CALB1: PMID 23486943, 24769226, 23708060, 22252428, 20727949, 20221886
- CASP3 (caspase 3): PMID 24819147, 23959949, 21688047, 22178176, 22987761, 22402244
- CBL: PMID 23554501, 23554501, 20570248, 22160138, 22453137, 22453137
- CBLL2 (Cbl proto-oncogene like 2): PMID 21768369, 23055946, 24532983, 20496123, 24256244, 24800761
- CCK: PMID 20561691, 21309946, 23973135, 21277984, 20088909, 23200724
- CD4: PMID 23830396, 23266246, 23701196, 23850225, 24057505, 24682738
- CD52: PMID 21878363, 23627553, 22268448, 22860466, 20664611, 24937739
- CDK5: PMID 20403084, 20403084, 20403084, 23420105, 23420105, 20832057
- CDT1 (chromatin licensing and DNA replication factor 1): PMID 20122666, 24266639, 20493536, 19835667, 24832552, 19851718
- CFD: PMID 21801840, 24106474, 22796428, 22640392, 24558878, 20206263
- CLLS2: PMID 20096955, 23962674, 24854745, 22445279, 22521420, 21761554
- CNR1: PMID 21887137, 20403373, 22265889, 24138924, 24416004, 22391102
- COMT: PMID 22483296, 22483300, 22335281, 21851556, 23228511, 23907791
- CSF2: PMID 21048126, 22380576, 20416339, 24057505, 21777827, 21784416
- CX3CL1: PMID 20153340, 20119638, 23196456, 22766137, 20615442, 23220632
- CYCS: PMID 23749126, 24490962, 22178176, 20685417, 20144882, 20803756
- CYGB: PMID 21424276, 21539368, 23199531, 20562776, 24881126, 24033670
- CYP2C8: PMID 23199531, 24033670, 20491279, 20832343, 21612749, 20041956
- CYREN (cell cycle regulator of NHEJ): PMID 22552189, 23086162, 22737115, 24566670, 19898735, 20206659
- CYSLTR2: PMID 21806555, 22125451, 22006018, 23469923, 22845053, 22892378
- DDC: PMID 23461325, 18541344, 24040111, 22564125, 22521420, 21199451
- DDR2 (discoidin domain receptor tyrosine kinase 2): PMID 23574442, 21682663, 22285656, 20347298, 22796099, 22350963
- DECR1: PMID 20865164, 22559812, 20190013, 22143804, 19957214, 21245015
- DLX3: PMID 21105877, 20726191, 23305992, 24161285, 24892744, 21129470
- DRD1: PMID 21103339, 23447334, 20675551, 20675551, 24127594, 24410775
- DRD3: PMID 22186675, 24647883, 22154407, 21277174, 21097933, 22632094
- DRD5 (dopamine receptor D5): PMID 22475103, 22610946, 23701196, 22158543, 22001493, 24668635
- DTNBP1: PMID 22049342, 24399135, 24145376, 24145376, 21448290, 21448290
- EGF: PMID 22027511, 24949465, 23701413, 22256609, 22936543, 23632456
- EGFR: PMID 23632456, 21517852, 21534959, 20863847, 23408472, 21454669
- EN1: PMID 21104462, 23041116, 21593433, 22037229, 24477667, 22330803
- EPHB2 (EPH receptor B2): PMID 20029831, 24380761, 22351066, 21484877, 20385128, 21173143
- ESR1 (estrogen receptor 1): PMID 21525863, 23275699, 23898966, 21903021, 25001958, 23701824
- FAAH: PMID 19523530, 20801430, 22647577, 20179908, 20477753, 21779318
- FGF13: PMID 21570391, 21431527, 24121132, 24121132, 24163158, 20981866
- GAD2: PMID 20571977, 23196456, 23984404, 21075155, 21276774, 21276774
- GCG: PMID 24968782, 23744894, 22465309, 20486330, 23219472, 23219472
- GCH1: PMID 21570992, 20600174, 23331617, 23519643, 22888292, 20346351
- GCSH: PMID 21962652, 23507834, 25024866, 23833763, 22841122, 24064477
- GFAP: PMID 22889927, 24105649, 21414385, 20963817, 20302888, 21886559
- GGH: PMID 22022860, 23536095, 20562641, 24130986, 23304210, 24288747
- GHSR: PMID 20477752, 20477752, 24428428, 21145690, 21145690, 22484009
- GNPTAB: PMID 22257895, 21725242, 21416496, 22035735, 22129474, 23447648
- GPX1: PMID 20600291, 23850357, 21945949, 22691312, 22268709, 20536337
- GRIA1: PMID 24405605, 23747591, 19931598, 20699120, 20864528, 20040367
- GRIN2A: PMID 24832868, 21617735, 21295045, 23672849, 23352316, 21060893
- GRIN2B (glutamate ionotropic receptor NMDA type subunit 2B): PMID 24183704, 21601998, 22715323, 21055728, 24832868, 21617735
- GRM1: PMID 24599469, 21980514, 20649838, 22754497, 22754497, 20193665
- GRM2: PMID 24405605, 22144581, 21654734, 19559037, 21159980, 21881873
- GRM3: PMID 24559655, 22570482, 24535653, 22285418, 24053122, 24682224
- GRM5 (glutamate metabotropic receptor 5): PMID 22586398, 21216262, 21216262, 23192313, 20868667, 20868667
- HBB: PMID 20388981, 23175702, 20238159, 20417749, 22591427, 22001219
- HEBP1: PMID 23890231, 23054368, 20699118, 23244425, 23244425, 22591558
- HERC2: PMID 22037807, 19758790, 21264950, 23959140, 24282555, 20132487
- HMOX1: PMID 20307650, 21735318, 24023820, 22094459, 21254817, 24614979
- HPD: PMID 22659380, 23646682, 20643829, 20643829, 21423451, 23215787
- HTR1B: PMID 23118018, 23973315, 22399719, 23973568, 24688470, 23745670
- HTR2A: PMID 20942998, 23946394, 23428704, 21254589, 20369592, 21900033
- HTR2B: PMID 21179162, 20187660, 22300836, 20840530, 22379873, 24012617
- HTR2C (5-hydroxytryptamine receptor 2C): PMID 23997751, 23748692, 23303047, 21156993, 23615975, 24966814
- HTR3A: PMID 22541755, 23415734, 23822584, 23822584, 21365391, 21365391
- HTR4: PMID 21168353, 21376076, 22358079, 23748692, 23946394, 20114057
- HTT: PMID 23527493, 21801841, 23892272, 20105129, 23445932, 23445932
- IDE: PMID 21493728, 21493728, 19917593, 22676038, 22676038, 20143200
- IGFBP1: PMID 23536095, 24015042, 22070686, 22285436, 20616496, 23138126
- IGKV2D-29: PMID 21806555, 22308372, 21964253, 20971190, 23121495, 23638679
- IGKV3D-20: PMID 21514054, 21709418, 24982614, 23737982, 21600208, 21605572
- IGKV6D-21: PMID 23185434, 20123725, 19853009, 22056623, 22350963, 24444614
- IL10: PMID 21552197, 21911036, 22616015, 21249202, 24602984, 23379498
- IL2: PMID 21726905, 21508238, 23717619, 21291297, 20463297, 22616015
- IL6: PMID 22085464, 24496100, 23646243, 24797632, 23445730, 21277908
- INS: PMID 22710441, 20175225, 23562071, 23266246, 22712725, 24976928
- IRF6: PMID 20347938, 20005296, 23821823, 21552197, 20851176, 18414405
- ISYNA1: PMID 20302888, 21512103, 21512103, 24315037, 24780504, 24061155
- KRIT1: PMID 22183739, 23077667, 21507900, 22686291, 20067857, 23973605
- KRT10: PMID 23859623, 20688165, 20145109, 20302871, 24362306, 23238481
- LDHA: PMID 21853213, 21526751, 20634262, 22499510, 19375722, 24135075
- LEP: PMID 20417193, 20175225, 23114944, 20410123, 23115175, 23671541
- LMX1A (LIM homeobox transcription factor 1 alpha): PMID 21877920, 23658252, 22564125, 21752929, 21435346, 21624811
- LMX1B: PMID 22174877, 21752929, 22276170, 22426839, 20106970, 24446918
- LRRK2: PMID 22988869, 22649237, 22647713, 22508279, 24830390, 22166428
- MAOA: PMID 23524098, 22971542, 24942140, 20127808, 23325357, 21302344
- MAOB: PMID 23076524, 21191624, 22494466, 24717983, 24639636, 18541344
- MAPK3: PMID 24021214, 24027270, 24411019, 24411019, 20385128, 21813685
- MPO: PMID 22841068, 23957751, 24629262, 21683077, 21971758, 21691039
- MRPL23: PMID 20169066, 20174477, 20152107, 20551914, 20533994, 21925152
- MSN (moesin): PMID 21613494, 23469183, 20090670, 21720791, 20590556, 20118184
- MTG1: PMID 23085386, 21653876, 23417852, 22453136, 23896570, 22982185
- MTOR: PMID 20977929, 22196333, 21917788, 23207723, 23610405, 19878437
- MTR: PMID 22229124, 20533999, 22265332, 24246274, 23074017, 22001792
- MZB1: PMID 24603879, 23278169, 21093539, 20814407, 23851105, 23851105
- NDOR1: PMID 22196325, 22196339, 21368124, 21368124, 20600656, 20062537
- NDUFA5: PMID 22299833, 20698931, 24838175, 20600874, 21067911, 20144882
- NELFCD: PMID 21872345, 22326352, 20123022, 21192085, 22898306, 22379034
- NGF: PMID 20639260, 23228849, 22419059, 22684586, 19953344, 19932712
- NONO (non-POU domain containing octamer binding): PMID 22933994, 20920531, 20920531, 21848921, 20361989, 22433299
- NPY: PMID 20921404, 21456913, 20508839, 24085524, 21209192, 24750502
- NR3C1: PMID 23329050, 22032926, 23254925, 22796262, 20554270, 21544741
- NR4A1: PMID 20096738, 21880920, 22912617, 23082142, 23324997, 23536182
- NR4A2: PMID 22194714, 24007338, 23240065, 21725324, 25048945, 23842887
- NRG1 (neuregulin 1): PMID 21708307, 24949465, 21097511, 22716151, 21513767, 21513767
- OPRK1: PMID 20372879, 20372879, 22306346, 23995774, 23446450, 23473323
- OPRM1: PMID 23152596, 23876228, 22880066, 20479755, 23604021, 24413699
- OPTN (optineurin): PMID 23517308, 22650805, 21423451, 23784863, 22616015, 23051896
- OXTR (oxytocin receptor): PMID 20228171, 22178314, 22178314, 21496460, 22129099, 20346758
- P2RY2: PMID 21966219, 23368520, 22984778, 20562776, 20071033, 22336245
- PAH: PMID 21541727, 23006929, 20882350, 20379489, 24465804, 24465804
- PALS2 (protein associated with LIN7 2, MAGUK p55 family member): PMID 24217228, 21419766, 21254589, 23348379, 20114039, 21571045
- PARK7: PMID 22583430, 24936184, 20187230, 23766857, 23622116, 20938049
- PDE10A: PMID 24490227, 24490227, 21515371, 21515371, 24421319, 24421319
- PDSS1: PMID 22056989, 20610763, 23250204, 21713771, 23201023, 24904255
- PDYN: PMID 23164614, 21161187, 21161187, 19997907, 22086359, 21811445
- PENK: PMID 20685869, 19419794, 21161187, 24727340, 19997907, 20660274
- PINK1: PMID 20141529, 22819262, 22043175, 20926611, 20187230, 22434215
- PITX2: PMID 22006018, 20807772, 24821804, 20816763, 20816763, 21896332
- PLAU: PMID 21734280, 22626907, 23290934, 22166417, 20933580, 21357726
- PLXNA3: PMID 21917801, 22981548, 22976926, 21396455, 21146527, 22248752
- POLD4: PMID 20456009, 21168475, 21982764, 21878507, 20597478, 21514118
- POMC (proopiomelanocortin): PMID 23416448, 23603346, 23786443, 21034754, 21848921, 22173010
- PPARG (peroxisome proliferator activated receptor gamma): PMID 20508839, 22160138, 20574053, 22246294, 23145024, 24246717
- PPP1R1B: PMID 23819855, 23459765, 19895662, 20384816, 21708306, 21099197
- PPT1: PMID 23406545, 21811438, 20589098, 22632469, 24678634, 20231139
- PRDX2: PMID 19799904, 19897420, 24766164, 24975422, 22323706, 25012618
- PRL: PMID 23404929, 20407483, 20172684, 20152122, 20152128, 19969014
- PRRT2: PMID 24717352, 24198373, 23986512, 21233215, 21994260, 20060828
- PTK2B: PMID 22390857, 22151747, 22579970, 22716151, 22525159, 22778840
- PTN: PMID 25065136, 23403104, 21570391, 21431527, 23041116, 22008908
- PTX3: PMID 23489835, 22875923, 20175877, 19936865, 22926168, 22926168
- PVALB: PMID 20226768, 23847468, 24888524, 20727949, 20221886, 20040367
- REG3A: PMID 23113260, 21131268, 23685547, 22245499, 23408114, 21720755
- RGPD4: PMID 20048751, 21097511, 21896332, 23314019, 20531939, 22284188
- RHO: PMID 20148284, 20548772, 23447057, 22503538, 22128230, 21452210
- ROS1: PMID 22417707, 21843543, 22160863, 21809586, 21376343, 21688324
- RPS19: PMID 23159866, 21671903, 24349553, 20580749, 20026311, 21843011
- S100A1: PMID 21513766, 20694731, 22912680, 20502722, 20196486, 21320474
- SH2D3C: PMID 22728582, 20821402, 23403122, 22460939, 24671996, 22842071
- SHBG: PMID 22884931, 20302913, 23850581, 24296323, 24013633, 20606906
- SLC17A6: PMID 20223200, 23100428, 20053904, 20053904, 23197738, 24968779
- SLC18A1: PMID 24484977, 22544312, 20860702, 20484642, 21187125, 21522164
- SLC18A2: PMID 20860702, 21522164, 21403896, 24821405, 24753218, 23859623
- SLC22A3: PMID 23694905, 23694905, 20215735, 24163158, 21495962, 22143804
- SLC25A16: PMID 23495166, 22210165, 24746855, 20005296, 22390263, 22037807
- SLC25A20: PMID 22771418, 25089705, 20053445, 20227486, 22038910, 22723051
- SLC6A3: PMID 20661460, 22197809, 20845394, 23296787, 21050355, 20953736
- SLC7A1: PMID 23293970, 21035474, 20695778, 24059356, 21979298, 23661146
- SNAP25: PMID 22028400, 20599404, 20599404, 23888754, 22291025, 20088618
- SOD1: PMID 23907214, 24963318, 24167416, 23975094, 20493258, 22094459
- SST: PMID 23620046, 24385130, 22623487, 24677429, 22348806, 24504766
- SYP: PMID 23348378, 20226768, 23083425, 18414405, 24001577, 24316165
- TAAR1: PMID 20167089, 20167089, 22483291, 21772817, 24565640, 24565640
- TACR2: PMID 20175141, 23209577, 20875435, 24682471, 21084796, 23314010
- TNF: PMID 23821823, 20616492, 23622116, 22759267, 20851166, 20421523
- TOR1A: PMID 21931745, 22610459, 20132487, 20132487, 20460154, 22659308
- TP53 (tumor protein p53): PMID 20541596, 21576821, 22930559, 21376342, 21688047, 20127819
- TPM3: PMID 22315215, 20695484, 22419059, 22752545, 20215412, 21538900
- TRAPPC9: PMID 23646506, 23936811, 23473444, 22337286, 24153190, 22294934
- TRH: PMID 20152122, 20152128, 22574794, 22250741, 20553721, 20347273
- TSPAN1: PMID 20626558, 21916421, 21763404, 23084899, 22875936, 20039948
- TYR: PMID 22040747, 22019927, 19808037, 24090870, 23698270, 22885403
- VEGFA: PMID 24929615, 24920909, 20139430, 20800276, 22350942, 20140640
- VIP: PMID 23447057, 21266179, 22925150, 19887760, 23240957, 22779732
- YWHAG: PMID 20307668, 22845853, 21039948, 20824544, 21151374, 20347936
- ZNF234: PMID 23022747, 20058221, 20844125, 23708060, 22593050, 23333442
